positive regulation of histone H2B ubiquitination
Homo sapiens, miEAA, miRPathDB GO Biological process mature

microRNAs (1):
- hsa-miR-26a-5p
